Organism: Homo sapiens
Source: Harmonizome dataset Pathway Commons Protein-Protein Interactions
Set type: interacting protein
Association: protein-protein associations from low-throughput or high-throughput protein-protein interaction data
Measurement: association by data aggregation

Genes (301):
ANKRD44, PSME4, CNNM3, AIFM1, GANAB, RSU1, WDR77, CSE1L, XPO1, CLN6, ATP5F1C, POLE, COPG2, GCDH, SSR4, SCO2, ATXN1, ATP5MF, CDC37, PSMB4, HIGD1A, HUWE1, LRPPRC, RPP30, PSMA1,
MCM7, OAT, CDK1, SRPRB, TTC27, AP2B1, RNH1, PPP6R2, XPO5, PSMA7, RUVBL1, ELP1, SUCLG1, PFKP, SGPL1, CCT6A, GTF3C1, H2BC13, LMNA, MRPS22, XPOT, CAD, SSR1, POLD1, UBC,
IQGAP3, SLC25A3, ERRFI1, AP2M1, PPP1CA, FBXW7, IQGAP2, GLUD1, ABCB7, ERBB2, HADHA, PCBP1, AP2A1, CCT2, FBXW8, MYO9A, HSPB1, NDUFS1, NDUFA8, SMC2, PSMB1, PTPN14, NUCLEOLIN, YWHAB, MOGS,
HASPIN, PSMA2, PSMB3, HSPA5, SARS1, LONP1, NDUFA5, DDX3X, PSMD3, EEF1G, EGFR, EIF4ENIF1, SNRNP200, RNGTT, NEK9, ATP2A2, DPM1, SDF4, DNAJA2, YWHAE, PRPF6, LIMS2, RFC5, GRB2, IPO4,
GTF3C3, HDAC2, MMS19, NDUFS3, DDX1, TUBG1, MYO9B, SLIT2, MARS1, ASS1, IGF2BP1, HSP90AA1, PPP6R1, HSPD1, SPTLC1, KPNA2, SRPRA, POLR2A, HNRNPC, CLN3, PSMC4, RFC2, PNKD, SHC1, BCR,
COPG1, SLC25A11, RHOT2, ACSL3, PLOD3, NONO, FASN, AKAP8L, DYNC1H1, TIMM50, SLC25A13, HNRNPK, NUP133, ARL1, ERCC3, AKAP8, TUBGCP2, UBASH3B, ACTL6A, ADRB2, PSMC6, MAGED1, GTF3C2, RAF1, TOP1,
POLR2B, TMPO, DNAJB6, ZNF121, IPO7, FBL, EIF3E, ANKRD28, IRS4, PPT1, TOM1, PSMC2, HSP90AB1, PSMA3, NRF1, IDH3B, MSH3, ILK, UBR2, DIMT1, RFC3, PSMD4, PDCD2, FANCI, ARF4,
MSH6, P4HA1, TRAFD1, ANKRD52, EIF3I, SQSTM1, SLC25A12, FANCD2, NDUFS2, ACAD11, U2SURP, PRKDC, SEC61A1, CCT4, ACOT8, CHTF18, IDH3A, TOP2A, PARVA, MAX, SLC25A1, PSMA4, CCT3, PSMD2, PARVB,
ALDH1B1, STUB1, SQOR, XRCC6, ATAD3A, LIMS1, CCN1, PSMA5, IPO9, EP400, PTGES2, RPN1, SKP1, UBL4A, MYBBP1A, TCP1, PELO, DHX15, MSH2, CUL3, VKORC1, GCN1, ECT2, HADHB, TRMT1L,
NQO2, SRSF1, CCT5, TECR, HNRNPA0, ZNF281, CEPT1, HAUS5, RAB14, PPP6C, CCT8, PSMB5, HSPH1, ALDH3A2, ARHGEF2, IGF2BP2, IDH3G, ETFA, EIF4A1, SMC4, ATP1A1, SMARCA5, NUP153, SUMO2, DNAJA3,
CHD4, ABCE1, YWHAQ, WDR6, PSMC1, SMARCC1, C1QBP, EFTUD2, ZNF568, HELLS, RPN2, DDX20, TRIM28, PLK1, MYO5C, CDIPT, IPO13, KPNB1, NOP56, RUVBL2, ALDH18A1, LPCAT1, ENGASE, SHOC2, HNRNPF,
FLOT1, TUFM, PSMC3, MAPKAP1, TUBA4A, XRN1, UBE3C, AP2A2, ACACA, HDAC1, TRRAP, RHOT1, MYC, KPNA4, COXFA4, XRCC5, GTF3C4, IRAK1, GTF2I, RBBP7, AASS, DDX52, MRPS34, CCT7, RANBP2,
TRABD

Gene list: ILVBL
ilvB (bacterial acetolactate synthase)-like. The protein encoded by this gene shares similarity with several thiamine pyrophosphate-binding proteins identified in bacteria, yeast, and plants. The highest degree of similarity is found with bacterial acetolactate synthases (AHAS), which are enzymes that catalyze the first step in branched-chain amino acid biosynthesis. [provided by RefSeq, Jul 2008] (NCBI Entrez Gene Database, 10994)
Link: http://www.ncbi.nlm.nih.gov/gene/10994
